# regulation of endosomal vesicle fusion

Organism: Dictyostelium discoideum
Source: Gene Ontology annotations
Aspect: biological process
Evidence codes: IMP mutant phenotype

Any process that modulates the frequency, rate or extent of endosomal vesicle fusion.

Genes annotated directly (1):
- rab14 (Rab GTPase): acts upstream of or within, IMP PMID:12186956

Further genes annotated to more specific terms (1):
- lvsB (BEACH domain-containing protein)

Identifier: GO:1905364
Synonyms: regulation of endosome vesicle fusion
Parent terms: is a regulation of vesicle fusion
Regulates: regulates endosomal vesicle fusion
Child terms with annotated genes: negative regulation of endosomal vesicle fusion (1)
